Set: digestive tract morphogenesis (GO:0048546)
Species: Drosophila melanogaster
Database: FlyEnrichr library GO Biological Process 2018
Set type: genes annotated to a Gene Ontology biological process

Genes (9):
Col4a1, LanB2, Egfr, Gp93, mew, barr, Lam, wal, raw
